GO term: CHOP-ATF3 complex
Species: Bos taurus
Database: Gene Ontology annotations
Description: A heterodimeric protein complex that is composed of CHOP (C/EBP homology protein, GADD153) and ATF3 (activating transcription factor 3) subunits.
Identifier: GO:1990622
Synonyms: ATF3-CHOP complex; CHOP-ATF3 heterodimer; CHOP-ATF3 heterodimeric complex; GADD153-ATF3 complex
Parent terms: is a transcription regulator complex; is a nuclear protein-containing complex
Aspect: cellular component
Evidence codes: IBA biological aspect of ancestor

Genes annotated directly (1):
- DDIT3 (DNA damage inducible transcript 3): part of, IBA
